Organism: Homo sapiens
Source: miEAA, GO Annotations indirect mature

microRNAs (101):
hsa-miR-107, hsa-miR-124-3p, hsa-miR-1249-3p, hsa-miR-125b-2-3p, hsa-miR-1277-5p, hsa-miR-1301-3p, hsa-miR-133b, hsa-miR-142-3p, hsa-miR-148b-3p, hsa-miR-16-5p, hsa-miR-181a-5p, hsa-miR-1827, hsa-miR-190a-3p, hsa-miR-1914-5p, hsa-miR-193b-3p, hsa-miR-200c-3p, hsa-miR-204-5p, hsa-miR-20b-3p, hsa-miR-211-5p, hsa-miR-212-3p, hsa-miR-218-5p, hsa-miR-219b-3p, hsa-miR-221-3p, hsa-miR-2467-3p, hsa-miR-25-5p,
hsa-miR-26b-5p, hsa-miR-302f, hsa-miR-3137, hsa-miR-3153, hsa-miR-3160-3p, hsa-miR-329-3p, hsa-miR-335-5p, hsa-miR-362-3p, hsa-miR-3667-3p, hsa-miR-3678-3p, hsa-miR-375-3p, hsa-miR-378a-3p, hsa-miR-3929, hsa-miR-3941, hsa-miR-424-5p, hsa-miR-4287, hsa-miR-4324, hsa-miR-4455, hsa-miR-4457, hsa-miR-4469, hsa-miR-4478, hsa-miR-4487, hsa-miR-449b-3p, hsa-miR-451b, hsa-miR-4530,
hsa-miR-455-3p, hsa-miR-4649-3p, hsa-miR-4681, hsa-miR-4685-3p, hsa-miR-4691-3p, hsa-miR-4722-5p, hsa-miR-4724-3p, hsa-miR-4740-3p, hsa-miR-4768-3p, hsa-miR-4789-5p, hsa-miR-484, hsa-miR-500b-3p, hsa-miR-5011-5p, hsa-miR-503-5p, hsa-miR-506-3p, hsa-miR-513b-5p, hsa-miR-548c-3p, hsa-miR-558, hsa-miR-561-3p, hsa-miR-574-5p, hsa-miR-578, hsa-miR-603, hsa-miR-6073, hsa-miR-6078, hsa-miR-6083,
hsa-miR-6128, hsa-miR-6134, hsa-miR-615-3p, hsa-miR-648, hsa-miR-6499-3p, hsa-miR-6505-5p, hsa-miR-6516-5p, hsa-miR-658, hsa-miR-665, hsa-miR-6733-5p, hsa-miR-6739-5p, hsa-miR-6757-3p, hsa-miR-6761-5p, hsa-miR-6808-5p, hsa-miR-6867-5p, hsa-miR-6880-5p, hsa-miR-6893-5p, hsa-miR-708-5p, hsa-miR-7110-3p, hsa-miR-7113-3p, hsa-miR-7152-5p, hsa-miR-7160-5p, hsa-miR-7847-3p, hsa-miR-8485, hsa-miR-93-5p,
hsa-miR-940

microRNA set: limb morphogenesis (GO:0035108)
